# steroid 17-alpha-monooxygenase activity

Organism: Canis lupus familiaris
Source: Gene Ontology annotations
Aspect: molecular function
Evidence codes: IBA biological aspect of ancestor; IEA electronic annotation

Catalysis of the reaction: a C21-steroid + O2 + reduced [NADPH--hemoprotein reductase] = a 17alpha-hydroxy-C21-steroid + H+ + H2O + oxidized [NADPH--hemoprotein reductase].

Genes annotated directly (5):
- CYP1A2 (cytochrome P450 family 1 subfamily A member 2): enables, IBA; IEA
- CYP17A1 (cytochrome P450 family 17 subfamily A member 1): enables, IEA
- CYP1A1 (cytochrome P450 family 1 subfamily A member 1): enables, IBA; IEA
- CYP21A2 (cytochrome P450c21): enables, IEA
- CYP1B1 (cytochrome P450 family 1 subfamily B member 1): enables, IEA

Identifier: GO:0004508
Synonyms: steroid 17-alpha-hydroxylase activity; steroid 17-alpha-hydroxylase-C17-20 lyase activity
Parent terms: is a steroid hydroxylase activity; is a oxidoreductase activity, acting on paired donors, with incorporation or reduction of molecular oxygen, reduced flavin or flavoprotein as one donor, and incorporation of one atom of oxygen
